Relations of Homo sapiens PHB1 in curated interaction databases, through Pathway Commons (part 2 of 2)

PHB1 interacts with MTX2 (IntAct/BioGRID) [PMID 26496610]; MYC (IntAct/BioGRID) [PMID 29467282, 35140242, 36424410]; MYH10 (BioGRID) [PMID 27025967]; MYH9 (BioGRID) [PMID 27025967]; MYL12A (IntAct/BioGRID) [PMID 15047060, 31536960]; MYL6 (IntAct) [PMID 15047060]; MYL6B (BioGRID) [PMID 27025967]; MYO1D (BioGRID) [PMID 27025967]; MYOD1 (BioGRID) [PMID 20195544]; NAMPT (BioGRID) [PMID 27025967]; NAP1L1 (IntAct/BioGRID) [PMID 20195357, 27025967]; NCAPG2 (BioGRID) [PMID 27025967]; NCBP1 (BioGRID) [PMID 27025967]; NCBP2 (BioGRID) [PMID 27025967]; NCL (IntAct/BioGRID) [PMID 15047060, 27025967]; NCLN (BioGRID) [PMID 27025967]; NCOR1 (BioGRID/HPRD) [PMID 12466959]; NDUFA10 (BioGRID) [PMID 27025967]; NDUFA5 (BioGRID) [PMID 31536960]; NDUFA6 (BioGRID) [PMID 31536960]; NDUFA8 (BioGRID) [PMID 31536960]; NDUFA9 (BioGRID) [PMID 31536960]; NDUFB10 (BioGRID) [PMID 31536960]; NDUFB4 (BioGRID) [PMID 26344197]; NDUFB9 (BioGRID) [PMID 31536960].
PHB1 interacts with NDUFS1 (BioGRID) [PMID 27025967, 31536960]; NDUFS2 (IntAct/BioGRID/HPRD) [PMID 15250827, 27025967, 31536960]; NDUFS3 (IntAct/BioGRID/HPRD) [PMID 15250827, 27025967, 31536960]; NDUFS5 (BioGRID) [PMID 31536960]; NDUFS6 (BioGRID) [PMID 31536960]; NDUFS7 (BioGRID) [PMID 27025967, 31536960]; NDUFS8 (BioGRID/HPRD) [PMID 15250827, 31536960]; NDUFV1 (BioGRID) [PMID 31536960]; NF2 (BioGRID) [PMID 26549023]; NFX1 (BioGRID) [PMID 31059266]; NHP2 (BioGRID) [PMID 27025967]; NINL (BioGRID) [PMID 26485645]; NIPSNAP1 (BioGRID) [PMID 31536960]; NIPSNAP2 (BioGRID) [PMID 31536960]; NKX2-1 (BioGRID) [PMID 28192407]; NMT2 (BioGRID) [PMID 27025967]; NNT (BioGRID) [PMID 31536960]; NONO (BioGRID) [PMID 27025967]; NOP14 (BioGRID) [PMID 27025967]; NOP16 (BioGRID) [PMID 27025967]; NOP2 (BioGRID) [PMID 27025967]; NOP58 (BioGRID) [PMID 27025967]; NPEPPS (BioGRID) [PMID 27025967]; NPM1 (IntAct/BioGRID) [PMID 15047060, 19725029, 27025967]; NR2C2 (BioGRID) [PMID 30463901].
PHB1 interacts with NSF (BioGRID) [PMID 27025967]; NSUN2 (BioGRID) [PMID 27025967]; NTPCR (BioGRID) [PMID 27025967]; NTRK1 (BioGRID) [PMID 25921289]; NUBPL (BioGRID) [PMID 27025967]; NUDT21 (BioGRID) [PMID 27025967]; NUFIP2 (BioGRID) [PMID 27025967]; NUP155 (BioGRID) [PMID 34079125]; NUP188 (BioGRID) [PMID 27025967]; NUP210 (BioGRID) [PMID 27025967]; NUP93 (BioGRID) [PMID 27025967]; NUSAP1 (BioGRID) [PMID 27025967]; NXF1 (BioGRID) [PMID 27025967]; OAT (BioGRID) [PMID 27025967]; OBSL1 (BioGRID) [PMID 24711643]; OGDH (BioGRID) [PMID 31536960]; OLA1 (BioGRID) [PMID 26344197]; OPA1 (BioGRID) [PMID 27025967]; ORC4 (BioGRID) [PMID 27025967]; OTUB1 (IntAct) [PMID 26752685]; P2RY6 (BioGRID) [PMID 30833792]; P4HB (BioGRID) [PMID 27025967, 31536960]; PA2G4 (BioGRID) [PMID 27025967]; PABPC1 (BioGRID) [PMID 27025967]; PABPC4 (BioGRID) [PMID 27025967].
PHB1 interacts with PABPN1 (BioGRID) [PMID 27025967]; PAF1 (IntAct/BioGRID) [PMID 24981860]; PAGE4 (BioGRID) [PMID 32698014]; PAICS (BioGRID) [PMID 27025967]; PAM16 (BioGRID) [PMID 31536960]; PARL (BioGRID) [PMID 31177901]; PARP1 (BioGRID) [PMID 24140708, 27025967, 34079125]; PATL1 (BioGRID) [PMID 27025967]; PBDC1 (IntAct) [PMID 20195357]; PBRM1 (IntAct) [PMID 20195357]; PCBP1 (BioGRID) [PMID 27025967]; PCBP2 (BioGRID) [PMID 27025967]; PCCB (BioGRID) [PMID 31536960]; PCDH7 (BioGRID) [PMID 36762613]; PCNA (BioGRID) [PMID 27025967]; PDHA1 (BioGRID) [PMID 27025967, 31536960]; PDHB (BioGRID) [PMID 27025967, 31536960]; PDIA4 (BioGRID) [PMID 27025967]; PDIA6 (BioGRID) [PMID 27025967]; PES1 (BioGRID) [PMID 27025967]; PEX3 (BioGRID) [PMID 34079125]; PFKM (BioGRID) [PMID 27025967]; PGAM5 (BioGRID) [PMID 31177901]; PGM3 (BioGRID) [PMID 27025967]; PGRMC1 (BioGRID) [PMID 27025967].
PHB1 interacts with PHAX (BioGRID) [PMID 27025967]; PHB2 (IntAct/BioGRID) [PMID 17932104, 20959514, 24981860, 26344197, 27025967, 28017329 and 4 more]; PHF3 (IntAct) [PMID 20195357]; PHF6 (BioGRID) [PMID 27025967]; PHF8 (BioGRID) [PMID 27025967]; PHGDH (BioGRID) [PMID 27025967]; PIH1D1 (BioGRID) [PMID 28515276]; PKM (BioGRID) [PMID 27025967]; PLAA (BioGRID) [PMID 27025967]; PLD3 (BioGRID) [PMID 35007762]; PLD6 (BioGRID) [PMID 35007762]; PLEC (BioGRID) [PMID 19725029]; PLEKHA4 (BioGRID) [PMID 31091453]; PLOD1 (BioGRID) [PMID 27025967]; PLRG1 (BioGRID) [PMID 27025967]; PMAIP1 (BioGRID) [PMID 32913203]; PMPCA (BioGRID) [PMID 32877691]; PMPCB (BioGRID) [PMID 32877691]; PNKD (BioGRID) [PMID 27025967]; POLD1 (BioGRID) [PMID 27025967]; POLE (BioGRID) [PMID 27025967]; POLR2A (BioGRID) [PMID 27025967]; POLR2B (BioGRID) [PMID 27025967]; POLR2E (BioGRID) [PMID 27025967]; POLR2H (BioGRID) [PMID 27025967].
PHB1 interacts with POP7 (BioGRID) [PMID 27025967]; POR (BioGRID) [PMID 31536960]; PPAT (BioGRID) [PMID 27025967]; PPIA (BioGRID) [PMID 25678563, 27025967]; PPM1F (BioGRID) [PMID 27025967]; PPP2R5A (BioGRID) [PMID 19725029]; PPP6R3 (BioGRID) [PMID 27025967]; PPT1 (BioGRID) [PMID 26217791]; PRC1 (BioGRID) [PMID 31586073]; PRDX1 (BioGRID) [PMID 27025967]; PRDX2 (BioGRID) [PMID 27025967]; PRDX3 (BioGRID) [PMID 27025967]; PRDX6 (BioGRID) [PMID 27025967]; PREX1 (BioGRID) [PMID 27025967]; PRKAB2 (IntAct) [PMID 24625528]; PRKCD (BioGRID) [PMID 19725029]; PRKDC (BioGRID) [PMID 27025967]; PRKN (BioGRID) [PMID 32929329, 35256949, 35509820]; PRMT1 (BioGRID) [PMID 27025967, 34728620]; PRMT5 (BioGRID) [PMID 27025967]; PRPF3 (BioGRID) [PMID 27025967]; PRPF8 (BioGRID) [PMID 27025967, 28515276]; PRPS1 (BioGRID) [PMID 27025967]; PRPSAP1 (BioGRID) [PMID 27025967]; PRRC2A (BioGRID) [PMID 27025967].
PHB1 interacts with PRRC2C (BioGRID) [PMID 27025967]; PSMA3 (BioGRID) [PMID 30009671]; PSMA4 (BioGRID) [PMID 27025967]; PSMA7 (BioGRID) [PMID 27025967]; PSMB1 (BioGRID) [PMID 27025967]; PSMC4 (BioGRID) [PMID 27025967]; PSMC5 (BioGRID) [PMID 27025967]; PSMD13 (BioGRID) [PMID 27025967]; PSMD4 (BioGRID) [PMID 27025967]; PSMD9 (BioGRID) [PMID 27025967]; PSPC1 (BioGRID) [PMID 27025967]; PTBP1 (BioGRID) [PMID 27025967]; PTBP2 (BioGRID) [PMID 27025967]; PTCH1 (BioGRID) [PMID 26885983]; PTDSS1 (BioGRID) [PMID 27025967]; PTEN (BioGRID) [PMID 31685992]; PTMA (IntAct) [PMID 20195357]; PTPN1 (IntAct/BioGRID) [PMID 26496610]; QARS1 (BioGRID) [PMID 27025967]; RAB11A (IntAct/BioGRID) [PMID 26496610]; RAB18 (BioGRID) [PMID 27025967]; RAB1A (BioGRID) [PMID 26344197]; RAB1B (BioGRID) [PMID 26344197]; RAB2A (IntAct/BioGRID) [PMID 26344197, 26496610, 34079125]; RAB33B (BioGRID) [PMID 27025967].
PHB1 interacts with RAB34 (BioGRID) [PMID 27025967]; RAB4A (BioGRID) [PMID 37232246]; RAB5C (IntAct/BioGRID) [PMID 26496610]; RAB5IF (BioGRID) [PMID 31536960]; RAB7A (IntAct/BioGRID) [PMID 26496610, 31536960]; RAC1 (IntAct/BioGRID) [PMID 31871319, 31980649]; RAC2 (BioGRID) [PMID 31871319]; RACK1 (IntAct/BioGRID) [PMID 15047060, 27025967]; RAF1 (BIND/IntAct/BioGRID/HPRD) [PMID 10523633, 16041367, 24568222, 27025967]; RALB (IntAct/BioGRID) [PMID 31980649]; RAMAC (BioGRID) [PMID 27025967]; RAN (IntAct/BioGRID) [PMID 15047060, 27025967]; RAPH1 (BioGRID) [PMID 19725029]; RARA (BioGRID) [PMID 19725029, 27025967]; RARS1 (BioGRID) [PMID 27025967]; RB1 (IntAct/BioGRID/HPRD) [PMID 10376528, 10523633, 16964284, 24380853]; RBBP4 (BioGRID) [PMID 27025967]; RBFOX2 (BioGRID) [PMID 27025967]; RBL1 (BioGRID/HPRD) [PMID 10376528]; RBL2 (BioGRID/HPRD) [PMID 10376528]; RBM10 (BioGRID) [PMID 27025967]; RBM14 (BioGRID) [PMID 27025967]; RBM3 (BioGRID) [PMID 27025967]; RBM34 (BioGRID) [PMID 27025967]; RBM39 (BioGRID) [PMID 27025967, 28302793].
PHB1 interacts with RBM8A (BioGRID) [PMID 27025967]; RBMS1 (BioGRID) [PMID 27025967]; RBMX (BioGRID) [PMID 27025967]; RCN2 (BioGRID) [PMID 27025967, 31536960]; RECQL4 (BioGRID) [PMID 29229926]; RELA (IntAct) [PMID 14743216]; REPIN1 (BioGRID) [PMID 27025967]; RFC2 (BioGRID) [PMID 27025967]; RFC5 (BioGRID) [PMID 27025967]; RHEB (BioGRID) [PMID 27025967]; RHOA (BioGRID) [PMID 31871319]; RHOB (BioGRID) [PMID 31871319]; RHOD (BioGRID) [PMID 31871319]; RHOF (BioGRID) [PMID 31871319]; RHOG (BioGRID) [PMID 31871319]; RHOH (BioGRID) [PMID 31871319]; RHOJ (BioGRID) [PMID 31871319]; RHOT1 (BioGRID) [PMID 27025967]; RHOT2 (BioGRID) [PMID 27025967]; RIC3 (IntAct/BioGRID) [PMID 26186194, 28514442, 33961781]; RIN3 (BioGRID) [PMID 32552912]; RIOX1 (IntAct/BioGRID) [PMID 24981860]; RMND1 (BioGRID) [PMID 32877691]; RND2 (BioGRID) [PMID 31871319]; RNF11 (BioGRID) [PMID 31985874].
PHB1 interacts with RNF2 (BioGRID) [PMID 17873902, 24457600]; RNF4 (BioGRID) [PMID 29180619]; RNF8 (BioGRID) [PMID 35831895]; RO60 (BioGRID) [PMID 27025967]; RPL10 (BioGRID) [PMID 27025967]; RPL10A (BioGRID) [PMID 27025967]; RPL11 (IntAct/BioGRID) [PMID 15047060, 27025967]; RPL12 (BioGRID) [PMID 27025967]; RPL13 (BioGRID) [PMID 27025967]; RPL13A (BioGRID) [PMID 27025967]; RPL14 (BioGRID) [PMID 27025967]; RPL15 (BioGRID) [PMID 27025967]; RPL17 (BioGRID) [PMID 27025967]; RPL18 (IntAct/BioGRID) [PMID 15047060, 27025967]; RPL18A (BioGRID) [PMID 27025967]; RPL19 (BioGRID) [PMID 27025967]; RPL21 (BioGRID) [PMID 27025967]; RPL22 (IntAct/BioGRID) [PMID 15047060, 27025967]; RPL23 (BioGRID) [PMID 27025967]; RPL23A (BioGRID) [PMID 27025967]; RPL24 (BioGRID) [PMID 27025967]; RPL26 (BioGRID) [PMID 27025967]; RPL27 (BioGRID) [PMID 27025967]; RPL27A (BioGRID) [PMID 27025967]; RPL28 (BioGRID) [PMID 27025967].
PHB1 interacts with RPL29 (BioGRID) [PMID 27025967]; RPL3 (BioGRID) [PMID 27025967]; RPL30 (BioGRID) [PMID 27025967]; RPL31 (BioGRID) [PMID 27025967]; RPL32 (BioGRID) [PMID 27025967]; RPL34 (BioGRID) [PMID 27025967]; RPL35 (BioGRID) [PMID 27025967]; RPL35A (BioGRID) [PMID 27025967]; RPL36 (BioGRID) [PMID 27025967]; RPL37A (BioGRID) [PMID 27025967]; RPL38 (BioGRID) [PMID 27025967]; RPL39 (BioGRID) [PMID 27025967]; RPL4 (BioGRID) [PMID 27025967]; RPL5 (BioGRID) [PMID 27025967]; RPL6 (BioGRID) [PMID 27025967]; RPL7 (IntAct/BioGRID) [PMID 15047060, 19725029, 27025967]; RPL7A (IntAct/BioGRID) [PMID 15047060, 27025967]; RPL8 (BioGRID) [PMID 27025967]; RPL9 (BioGRID) [PMID 27025967]; RPL9P7 (BioGRID) [PMID 27025967]; RPL9P8 (BioGRID) [PMID 27025967]; RPLP0 (IntAct/BioGRID) [PMID 15047060, 27025967]; RPLP1 (IntAct/BioGRID) [PMID 15047060, 27025967]; RPLP2 (BioGRID) [PMID 27025967]; RPN1 (BioGRID) [PMID 27025967, 34079125].
PHB1 interacts with RPP30 (BioGRID) [PMID 27025967]; RPS10 (IntAct/BioGRID) [PMID 15047060, 27025967]; RPS11 (BioGRID) [PMID 27025967]; RPS12 (IntAct) [PMID 15047060]; RPS13 (IntAct/BioGRID) [PMID 15047060, 27025967]; RPS14 (BioGRID) [PMID 27025967]; RPS15 (BioGRID) [PMID 27025967]; RPS15A (BioGRID) [PMID 27025967]; RPS16 (BioGRID) [PMID 27025967]; RPS17 (BioGRID) [PMID 27025967]; RPS18 (IntAct/BioGRID) [PMID 15047060, 27025967]; RPS19 (IntAct/BioGRID) [PMID 15047060, 27025967]; RPS2 (BioGRID) [PMID 27025967]; RPS20 (BioGRID) [PMID 27025967]; RPS23 (BioGRID) [PMID 27025967]; RPS24 (IntAct/BioGRID) [PMID 15047060, 27025967]; RPS25 (BioGRID) [PMID 27025967]; RPS26 (BioGRID) [PMID 27025967]; RPS27 (BioGRID) [PMID 27025967]; RPS27L (BioGRID) [PMID 27025967]; RPS28 (BioGRID) [PMID 27025967]; RPS3 (BioGRID) [PMID 27025967]; RPS3A (IntAct/BioGRID) [PMID 15047060, 27025967]; RPS4X (IntAct/BioGRID) [PMID 15047060, 19725029, 27025967]; RPS5 (BioGRID) [PMID 27025967].
PHB1 interacts with RPS6 (BioGRID) [PMID 27025967]; RPS7 (IntAct/BioGRID) [PMID 15047060, 27025967]; RPS8 (IntAct/BioGRID) [PMID 15047060, 27025967]; RPS9 (IntAct/BioGRID) [PMID 15047060, 27025967]; RPSA (IntAct/BioGRID) [PMID 15047060, 27025967]; RPUSD3 (BioGRID) [PMID 32877691]; RPUSD4 (BioGRID) [PMID 32877691]; RRBP1 (BioGRID) [PMID 27025967]; RRP1B (IntAct/BioGRID) [PMID 20926688, 27025967]; RSBN1 (BioGRID) [PMID 27025967]; RTCA (BioGRID) [PMID 27025967]; RTCB (BioGRID) [PMID 27025967]; RTRAF (BioGRID) [PMID 27025967]; RUFY1 (BioGRID) [PMID 36282215]; RUVBL1 (BioGRID) [PMID 27025967]; RUVBL2 (BioGRID) [PMID 27025967]; SAMHD1 (BioGRID) [PMID 27025967]; SART1 (BioGRID) [PMID 27025967]; SCAMP2 (BioGRID) [PMID 26344197]; SCCPDH (BioGRID) [PMID 31536960]; SCN8A (IntAct) [PMID 20195357]; SDF2L1 (BioGRID) [PMID 27025967]; SDHA (IntAct/BioGRID) [PMID 24983503, 27025967]; SDHB (IntAct) [PMID 24983503]; SDHC (IntAct) [PMID 24983503].
PHB1 interacts with SDHD (IntAct) [PMID 24983503]; SEC22A (IntAct/BioGRID) [PMID 32296183]; SEC23A (BioGRID) [PMID 27025967]; SEC23B (BioGRID) [PMID 27025967]; SEC61A2 (IntAct) [PMID 20195357]; SEC61B (BioGRID) [PMID 31536960]; SERBP1 (BioGRID) [PMID 27025967]; SERPINH1 (BioGRID) [PMID 27025967]; SET (IntAct) [PMID 20195357]; SF3B1 (BioGRID) [PMID 27025967]; SF3B2 (BioGRID) [PMID 27025967]; SF3B3 (BioGRID) [PMID 27025967]; SF3B4 (BioGRID) [PMID 27025967]; SF3B6 (BioGRID) [PMID 27025967]; SFPQ (BioGRID) [PMID 27025967]; SFXN1 (BioGRID) [PMID 27025967, 31536960, 34079125]; SGIP1 (IntAct) [PMID 20195357]; SHMT2 (BioGRID) [PMID 27025967]; SIN3A (BioGRID/HPRD) [PMID 12466959]; SKIC3 (BioGRID) [PMID 27025967]; SKIC8 (BioGRID) [PMID 27025967]; SKP1 (BioGRID) [PMID 27025967]; SKP2 (IntAct/BioGRID) [PMID 20134482, 30555578]; SLC15A3 (BioGRID) [PMID 30833792]; SLC16A1 (BioGRID) [PMID 27025967].
PHB1 interacts with SLC16A11 (IntAct) [PMID 28666119]; SLC1A5 (BioGRID) [PMID 27025967]; SLC25A1 (BioGRID) [PMID 27025967]; SLC25A10 (BioGRID) [PMID 27025967]; SLC25A11 (BioGRID) [PMID 27025967]; SLC25A12 (IntAct/BioGRID) [PMID 31767682, 32877691]; SLC25A13 (BioGRID) [PMID 27025967]; SLC25A18 (BioGRID) [PMID 27025967]; SLC25A24 (BioGRID) [PMID 31536960]; SLC25A3 (BioGRID) [PMID 27025967, 31536960]; SLC25A5 (IntAct/BioGRID) [PMID 19725029, 24983503, 27025967]; SLC25A51 (BioGRID) [PMID 32877691]; SLC25A6 (BioGRID) [PMID 27025967]; SLC27A4 (BioGRID) [PMID 27025967]; SLC3A2 (BioGRID) [PMID 27025967]; SLC6A15 (BioGRID) [PMID 27025967]; SLC7A5 (BioGRID) [PMID 27025967]; SMAD5 (IntAct/BioGRID) [PMID 35140242]; SMARCA1 (BioGRID) [PMID 27025967]; SMARCA2 (BIND/BioGRID/HPRD) [PMID 12065415, 15141164]; SMARCA4 (BIND/DIP/BioGRID/HPRD) [PMID 12065415, 15141164]; SMC1A (BioGRID) [PMID 27025967]; SMC2 (BioGRID) [PMID 27025967]; SMC3 (BioGRID) [PMID 27025967]; SMG5 (BioGRID) [PMID 19725029].
PHB1 interacts with SMG6 (IntAct/BioGRID) [PMID 30021884]; SMG8 (BioGRID) [PMID 27025967]; SMN1 (BioGRID) [PMID 27025967]; SMN2 (BioGRID) [PMID 27025967]; SMNDC1 (BioGRID) [PMID 27025967]; SMU1 (BioGRID) [PMID 37689310]; SNAI1 (BioGRID) [PMID 29331416]; SNRNP200 (BioGRID) [PMID 27025967]; SNRNP70 (BioGRID) [PMID 27025967]; SNRPA (BioGRID) [PMID 27025967]; SNRPA1 (BioGRID) [PMID 27025967]; SNRPB (BioGRID) [PMID 27025967]; SNRPC (BioGRID) [PMID 27025967]; SNRPD1 (BioGRID) [PMID 27025967]; SNRPD2 (BioGRID) [PMID 27025967]; SNRPD3 (BioGRID) [PMID 27025967]; SNRPE (BioGRID) [PMID 27025967]; SNRPF (BioGRID) [PMID 27025967]; SNRPG (BioGRID) [PMID 27025967]; SNX9 (BioGRID) [PMID 27025967]; SON (BioGRID) [PMID 27025967]; SOX6 (IntAct/BioGRID) [PMID 35140242]; SPART (BioGRID) [PMID 27025967]; SPRTN (BioGRID) [PMID 23254330, 33567341]; SPTLC1 (BioGRID) [PMID 27025967].
PHB1 interacts with SQSTM1 (BioGRID) [PMID 27025967]; SRP14 (BioGRID) [PMID 27025967]; SRPRB (BioGRID) [PMID 27025967]; SRR (BioGRID) [PMID 27025967]; SRRT (BioGRID) [PMID 27025967]; SRSF1 (BioGRID) [PMID 27025967]; SRSF10 (BioGRID) [PMID 27025967]; SRSF11 (BioGRID) [PMID 27025967]; SRSF2 (BioGRID) [PMID 27025967]; SRSF3 (BioGRID) [PMID 27025967]; SRSF5 (BioGRID) [PMID 27025967]; SRSF6 (BioGRID) [PMID 27025967]; SSB (BioGRID) [PMID 27025967]; SSBP1 (BioGRID) [PMID 27025967]; SSR1 (BioGRID) [PMID 26344197, 27025967]; SSR3 (BioGRID) [PMID 26344197, 27025967]; SSR4 (BioGRID) [PMID 27025967]; SSRP1 (IntAct) [PMID 15047060]; ST14 (IntAct/BioGRID) [PMID 25640309]; STAU1 (BioGRID) [PMID 23125841, 27025967, 30948266]; STIP1 (BioGRID) [PMID 33239621]; STOM (IntAct/BioGRID) [PMID 27173435]; STOML2 (BioGRID) [PMID 26344197, 27025967, 30555578]; STRAP (BioGRID) [PMID 27025967]; STT3A (BioGRID) [PMID 27025967].
PHB1 interacts with STUB1 (BioGRID) [PMID 27025967]; SURF1 (BioGRID) [PMID 32877691]; SURF4 (BioGRID) [PMID 27025967]; SUZ12 (BioGRID) [PMID 24457600]; SYNCRIP (BioGRID) [PMID 22939629, 27025967]; TACO1 (BioGRID) [PMID 32877691]; TAF1 (BIND) [PMID 12808131]; TAF15 (BioGRID) [PMID 27025967]; TAGLN2 (BioGRID) [PMID 26344197]; TARDBP (BioGRID) [PMID 27025967]; TARS2 (BioGRID) [PMID 27025967]; TCEAL2 (IntAct) [PMID 20195357]; TCP1 (BioGRID) [PMID 27025967]; TECR (BioGRID) [PMID 27025967]; TENT5C (BioGRID) [PMID 32963011]; TFAM (IntAct/BioGRID) [PMID 22453275, 27025967]; TFB1M (BioGRID) [PMID 27025967]; TFB2M (BioGRID) [PMID 27025967]; TFCP2 (BioGRID) [PMID 31501420]; TFG (BioGRID) [PMID 27025967]; THTPA (BioGRID) [PMID 27025967]; TIA1 (BioGRID) [PMID 27025967]; TIAL1 (BioGRID) [PMID 27025967]; TIMM50 (BioGRID) [PMID 27025967]; TMEM109 (BioGRID) [PMID 27025967].
PHB1 interacts with TMEM165 (BioGRID) [PMID 27025967]; TMEM33 (BioGRID) [PMID 27025967]; TMEM41B (BioGRID) [PMID 30352685]; TMEM63B (IntAct/BioGRID) [PMID 26496610]; TMEM70 (BioGRID) [PMID 32877691]; TMPO (IntAct/BioGRID) [PMID 26496610]; TNFRSF19 (IntAct) [PMID 30337686]; TNIP2 (BioGRID) [PMID 27609421]; TNPO1 (IntAct) [PMID 15047060]; TNRC6B (BioGRID) [PMID 27025967]; TNRC6C (BioGRID) [PMID 27025967]; TOMM22 (BioGRID) [PMID 27025967, 31536960]; TOMM40 (BioGRID) [PMID 31536960]; TOMM5 (BioGRID) [PMID 31536960]; TOP1 (BioGRID) [PMID 27025967]; TOP3B (BioGRID) [PMID 34709727]; TOR1AIP2 (BioGRID) [PMID 27025967]; TP53 (IntAct/BioGRID/HPRD) [PMID 14500729, 16319068, 20134482, 24380853]; TPD52 (BioGRID) [PMID 26344197]; TPT1 (IntAct) [PMID 27607350]; TPTE (IntAct/BioGRID) [PMID 27432908, 28330616]; TRABD (BioGRID) [PMID 27025967]; TRAF3IP1 (IntAct/BioGRID) [PMID 20391533]; TRAF6 (BioGRID) [PMID 36346305]; TRAM1 (BioGRID) [PMID 27025967].
PHB1 interacts with TRAP1 (BioGRID) [PMID 34079125]; TRIM21 (BioGRID) [PMID 30886235, 35599350]; TRIM25 (BioGRID) [PMID 27025967]; TRIM26 (BioGRID) [PMID 33869196]; TRIM28 (BioGRID) [PMID 27025967]; TRIM31 (BioGRID) [PMID 34650049]; TRIM37 (BioGRID) [PMID 33194618]; TRIM67 (BioGRID) [PMID 36215168]; TRIP13 (BioGRID) [PMID 27025967]; TRMT112 (BioGRID) [PMID 27025967]; TRPC4 (IntAct/BioGRID) [PMID 30021884]; TRUB2 (BioGRID) [PMID 32877691]; TSFM (BioGRID) [PMID 32877691]; TSR1 (BioGRID) [PMID 27025967]; TTN (BioGRID) [PMID 27025967]; TUBA1A (IntAct) [PMID 15047060]; TUBA1B (BioGRID) [PMID 27025967]; TUBA1C (BioGRID) [PMID 27025967]; TUBA4A (BioGRID) [PMID 27025967]; TUBA4B (BioGRID) [PMID 27025967]; TUBB (IntAct/BioGRID) [PMID 15047060, 27025967]; TUBB2A (BioGRID) [PMID 27025967]; TUBB3 (BioGRID) [PMID 27025967]; TUBB4A (BioGRID) [PMID 27025967]; TUBB4B (BioGRID) [PMID 27025967].
PHB1 interacts with TUBB6 (BioGRID) [PMID 27025967]; TUBG1 (BioGRID) [PMID 27025967]; TUFM (IntAct/BioGRID) [PMID 24983503, 27025967]; TYMS (BioGRID) [PMID 27025967]; U2AF1 (BioGRID) [PMID 27025967]; U2AF2 (BioGRID) [PMID 26641092, 27025967]; UBAC2 (BioGRID) [PMID 27025967]; UBAP2L (BioGRID) [PMID 27025967]; UBB (IntAct/BioGRID) [PMID 15047060, 27025967]; UBC (IntAct/BioGRID) [PMID 16196087, 20134482]; UBE2G2 (BioGRID) [PMID 27025967]; UBE3A (IntAct) [PMID 29426014]; UBL4A (BioGRID) [PMID 23246001]; UBR5 (BioGRID) [PMID 33777788]; UCK2 (BioGRID) [PMID 27025967]; UFL1 (BioGRID) [PMID 32807901]; UGGT1 (BioGRID) [PMID 27025967]; UGT2B7 (IntAct) [PMID 24366439]; UMPS (BioGRID) [PMID 27025967]; UNC93B1 (BioGRID) [PMID 30833792]; UPF1 (BioGRID) [PMID 27025967]; UPF3B (BioGRID) [PMID 27025967]; UQCRB (BioGRID) [PMID 31536960]; UQCRC1 (BioGRID) [PMID 31536960]; UQCRC2 (BioGRID) [PMID 22939629, 31536960].
PHB1 interacts with UQCRH (BioGRID) [PMID 31536960]; UQCRQ (BioGRID) [PMID 26344197, 31536960]; USP10 (BioGRID) [PMID 27025967]; USP11 (BioGRID) [PMID 27025967]; USP15 (BioGRID) [PMID 28276505]; USP39 (BioGRID) [PMID 27025967]; USP53 (BioGRID) [PMID 35654790]; USP9X (IntAct) [PMID 20195357]; USP9Y (BioGRID) [PMID 27025967]; UTP14C (BioGRID) [PMID 27025967]; VAPA (IntAct/BioGRID) [PMID 26496610]; VAPB (BioGRID) [PMID 27025967, 31536960]; VARS2 (BioGRID) [PMID 27025967]; VCAM1 (IntAct/BioGRID) [PMID 19738201, 22623428]; VCP (BioGRID) [PMID 26344197, 35562734]; VDAC1 (IntAct/BioGRID) [PMID 15047060, 26344197, 27025967]; VDAC2 (IntAct/BioGRID) [PMID 15047060, 19725029, 26344197, 27025967, 31536960]; VDAC3 (IntAct/BioGRID) [PMID 15047060, 26344197, 31536960]; VIM (IntAct) [PMID 15047060]; VIRMA (BioGRID) [PMID 29507755]; VPS26C (BioGRID) [PMID 27025967]; VPS35 (BioGRID) [PMID 27025967]; VPS4B (BioGRID) [PMID 27025967]; VWA8 (BioGRID) [PMID 32877691]; WDR11 (BioGRID) [PMID 27025967].
PHB1 interacts with WDR5 (BioGRID) [PMID 33022573]; WDR6 (BioGRID) [PMID 27025967]; WDR75 (BioGRID) [PMID 27025967]; WDR82 (BioGRID) [PMID 27025967]; WWP2 (BioGRID) [PMID 31048545]; XIAP (BioGRID) [PMID 27025967, 33961781]; XPO1 (IntAct/BioGRID/HPRD) [PMID 16319068, 27025967]; XPOT (BioGRID) [PMID 27025967]; XRCC5 (BioGRID) [PMID 27025967]; XRCC6 (BioGRID) [PMID 27025967]; YAP1 (BioGRID) [PMID 31501420]; YBX1 (IntAct/BioGRID) [PMID 15047060, 27025967]; YBX3 (BioGRID) [PMID 27025967]; YIPF3 (IntAct/BioGRID) [PMID 28514442]; YIPF5 (IntAct/BioGRID) [PMID 26496610]; YTHDF2 (BioGRID) [PMID 27025967]; YTHDF3 (BioGRID) [PMID 27025967]; YWHAB (IntAct/BioGRID) [PMID 19725029]; YWHAE (BioGRID) [PMID 20462248]; YWHAQ (BioGRID) [PMID 27025967]; YWHAZ (BioGRID) [PMID 19725029]; ZBTB2 (BioGRID) [PMID 33301849]; ZC3H18 (BioGRID) [PMID 29298432]; ZC3HAV1 (BioGRID) [PMID 27025967]; ZFR (BioGRID) [PMID 27025967].
PHB1 interacts with ZNF598 (BioGRID) [PMID 28685749]; ZNF746 (BioGRID) [PMID 25315684]; ZNF782 (BioGRID) [PMID 31536960]; ZRANB1 (BioGRID) [PMID 35944360].
PHB1 is in a complex with CABIN1 (CORUM) [PMID 27939217]; HAX1 (CORUM) [PMID 17008324]; HIRA (CORUM) [PMID 27939217]; PHB2 (IntAct/CORUM) [PMID 14681455, 17008324, 18339324, 20959514, 30669391]; SLC25A5 (CORUM) [PMID 17008324]; UBN1 (CORUM) [PMID 27939217]; VDAC2 (CORUM) [PMID 17008324].